# GO0010944 negative regulation of transcription by competitive promoter binding

Organism: Homo sapiens
Source: miEAA, miRWalk GO mature

microRNAs (28):
- hsa-miR-26b-5p
- hsa-miR-216a-5p
- hsa-miR-122-5p
- hsa-miR-98-5p
- hsa-miR-130b-3p
- hsa-miR-217-5p
- hsa-miR-484
- hsa-miR-221-3p
- hsa-miR-200b-3p
- hsa-miR-320a-3p
- hsa-miR-21-5p
- hsa-miR-16-5p
- hsa-miR-27a-3p
- hsa-miR-25-3p
- hsa-miR-124-3p
- hsa-miR-182-5p
- hsa-miR-103a-3p
- hsa-miR-125b-5p
- hsa-miR-92a-3p
- hsa-miR-34b-5p
- hsa-miR-19b-3p
- hsa-miR-145-5p
- hsa-miR-335-5p
- hsa-miR-203a-3p
- hsa-miR-100-5p
- hsa-miR-1226-3p
- hsa-miR-186-5p
- hsa-miR-15b-5p
